Organism: Danio rerio
Source: Gene Ontology annotations
Aspect: biological process
Evidence codes: IBA biological aspect of ancestor; IEA electronic annotation; IMP mutant phenotype

Genes annotated directly (3):
- rhbg (Rh family B glycoprotein): acts upstream of or within, IMP PMID:19279128 | involved in, IEA; IBA
- rhcgl1 (Rh family, C glycoprotein, like 1): acts upstream of or within, IMP PMID:19279128; IMP PMID:21832207 | involved in, IEA
- rhcgb (Rh family C glycoprotein b): acts upstream of or within, IMP PMID:21993530 | involved in, IEA; IBA

GO term: ammonium transmembrane transport
The process in which ammonium is transported across a membrane. Ammonium is the cation NH4+.
Identifier: GO:0072488
Synonyms: ammonium membrane transport
Parent terms: is a transmembrane transport; is a nitrogen compound transport
